Organism: Rattus norvegicus
Source: miEAA, miRWalk Pathways mature

microRNAs (4):
- rno-miR-126a-3p
- rno-miR-290
- rno-miR-126a-5p
- rno-miR-292-5p

microRNA set: rno00982 Drug metabolism cytochrome P450
